Organism: Homo sapiens
Source: Harmonizome dataset WikiPathways Pathways
Set type: pathway

Genes (7):
- CES2 (carboxylesterase 2)
- CES5A (carboxylesterase 5A)
- ESD (esterase D)
- LIPA (lipase A, lysosomal acid type)
- PON1 (paraoxonase 1)
- PON2 (paraoxonase 2)
- PON3 (paraoxonase 3)

Gene set: Phase I biotransformations, non P450(Homo sapiens)
Link: http://www.wikipathways.org/instance/WP136_r80005
